# BWC0977

Organism: Homo sapiens
Source: Probes & Drugs

Targets (4):
- PARE: inhibitor
- PARC: inhibitor
- GYRA: inhibitor
- GYRB: inhibitor
